Organism: Homo sapiens
Source: GeneSigDB
Tissue: Lung
Study organism: Human
Platform: affy_U133Plus2
Source paper: PMID 17284363, Table41

Genes (9):
- ABCG2 (ATP binding cassette subfamily G member 2 (JR blood group))
- ABCA8 (ATP binding cassette subfamily A member 8)
- ABCA5 (ATP binding cassette subfamily A member 5)
- ABCC4 (ATP binding cassette subfamily C member 4 (PEL blood group))
- ABCA6 (ATP binding cassette subfamily A member 6)
- ABCC1 (ATP binding cassette subfamily C member 1 (ABCC1 blood group))
- ABCB1 (ATP binding cassette subfamily B member 1)
- TAP1 (transporter 1, ATP binding cassette subfamily B member)
- ABCB4 (ATP binding cassette subfamily B member 4)

Signature: Lung_Yabuki07_10genes
Table 4. ABC transporter genes highly expressed in drug-resistant cell line NCI-H460/PTX250 relative to parental NCI-H460 The gene symbol ABCB2 has been withdrawn by the HUGO Gene Nomenclature Committee. The current gene name is transporter 1  ATP-binding cassette  sub-family B (MDR/TAP)  symbol TAP1. See further at http://www.gene.ucl.ac.uk/nomenclature/.
